3,5-DICHLOROSALICYLIC ACID
Homo sapiens, DSigDB

Evidence: ChEMBL activity

Targets (1):
- AKR1C1 (aldo-keto reductase family 1 member C1)
